# CSNK1D

Organism: Homo sapiens
Source: miEAA, NPInter mature

microRNAs (97):
- hsa-miR-103a-2-5p
- hsa-miR-1306-3p
- hsa-miR-130a-3p
- hsa-miR-130b-3p
- hsa-miR-135b-5p
- hsa-miR-136-3p
- hsa-miR-138-2-3p
- hsa-miR-139-3p
- hsa-miR-140-3p
- hsa-miR-141-3p
- hsa-miR-143-3p
- hsa-miR-144-3p
- hsa-miR-145-3p
- hsa-miR-149-3p
- hsa-miR-151a-3p
- hsa-miR-151b
- hsa-miR-152-3p
- hsa-miR-15b-5p
- hsa-miR-16-1-3p
- hsa-miR-181b-3p
- hsa-miR-18a-3p
- hsa-miR-18b-5p
- hsa-miR-195-3p
- hsa-miR-196b-3p
- hsa-miR-199a-5p
- hsa-miR-199b-5p
- hsa-miR-19b-1-5p
- hsa-miR-200a-5p
- hsa-miR-204-3p
- hsa-miR-205-5p
- hsa-miR-208a-3p
- hsa-miR-208b-3p
- hsa-miR-211-3p
- hsa-miR-216a-3p
- hsa-miR-28-3p
- hsa-miR-296-3p
- hsa-miR-29a-5p
- hsa-miR-29b-2-5p
- hsa-miR-301a-3p
- hsa-miR-301b-3p
- hsa-miR-3064-3p
- hsa-miR-31-5p
- hsa-miR-3184-3p
- hsa-miR-323a-3p
- hsa-miR-324-3p
- hsa-miR-326
- hsa-miR-329-3p
- hsa-miR-330-3p
- hsa-miR-338-3p
- hsa-miR-362-5p
- hsa-miR-3681-3p
- hsa-miR-370-3p
- hsa-miR-378a-5p
- hsa-miR-378b
- hsa-miR-378c
- hsa-miR-378d
- hsa-miR-378e
- hsa-miR-378f
- hsa-miR-378h
- hsa-miR-378i
- hsa-miR-412-3p
- hsa-miR-422a
- hsa-miR-423-5p
- hsa-miR-424-5p
- hsa-miR-4262
- hsa-miR-4458
- hsa-miR-449a
- hsa-miR-449b-3p
- hsa-miR-4500
- hsa-miR-454-3p
- hsa-miR-4735-5p
- hsa-miR-4770
- hsa-miR-485-3p
- hsa-miR-488-3p
- hsa-miR-491-3p
- hsa-miR-493-5p
- hsa-miR-495-3p
- hsa-miR-499a-3p
- hsa-miR-5195-3p
- hsa-miR-520b-3p
- hsa-miR-520c-3p
- hsa-miR-520d-5p
- hsa-miR-520e-3p
- hsa-miR-520f-3p
- hsa-miR-543
- hsa-miR-551a
- hsa-miR-551b-5p
- hsa-miR-5688
- hsa-miR-582-3p
- hsa-miR-6088
- hsa-miR-613
- hsa-miR-6504-3p
- hsa-miR-665
- hsa-miR-670-5p
- hsa-miR-6835-3p
- hsa-miR-6884-5p
- hsa-miR-744-3p
